Gene set: trigeminal neural crest
Species: Danio rerio
Database: FishEnrichr library Phenotype GeneRIF Predicted zscore
Set type: genes predicted for the term from their co-expression with genes already linked to it

Genes (39):
appa, atp6v1aa, bhlhe22, bsx, camk2n1a, clstn1, diras1b, dlx5a, dlx6a, dpysl3, ebf2, emx3, eno2, fez1, gbx2, hmx1, id4, inab, itga6b, kitb, lhx4, lmx1bb, lum, opn4.1, otx2b,
pax6b, prdx1, rxfp1, six3b, six7, slc17a7a, stmn4, tfap2a, tfap2c, tp63, twist3, upk3b, vamp2, vsx1
